microvillus inclusion disease
Homo sapiens, GenCC gene-disease validity submissions

Identifier: MONDO:0009635

Genes (3):
- MYO5B (myosin VB): strong (autosomal recessive, Labcorp Genetics (formerly Invitae)) PMID:251850 PMID:18724368; supportive (autosomal recessive, Orphanet) PMID:20186687; definitive (autosomal recessive, G2P) PMID:18724368 PMID:19006234
- STX3 (syntaxin 3): moderate (autosomal recessive, Ambry Genetics); supportive (autosomal recessive, Orphanet) PMID:24726755
- STXBP2 (syntaxin binding protein 2): limited (autosomal recessive, Ambry Genetics)
